# intestinal cell

Organism: Caenorhabditis elegans
Source: WormBase anatomy annotations

any of 20 large epithelial cells which form a tube and are mostly situated as bilaterally symmetric pairs around the tubular lumen. Each of these cell pairs forms an intestinal ring ( II-IX int rings). The most anterior intestinal ring (int ring I), however, is made of four cells. Intestinal cells contain large nuclei with large nucleoli and numerous autofluorescent granules in their cytoplasm.

Genes expressed here (181):
- abcf-3: WBPaper00045601
- acd-3: WBPaper00064140
- acd-5: WBPaper00064140
- acox-1.1: WBPaper00054648; WBPaper00062173
- acox-3: WBPaper00054648
- acs-7: WBPaper00054648
- aip-1: WBPaper00004641
- alkb-8: WBPaper00055476
- amph-1: WBPaper00048715
- anc-1: WBPaper00048715
- anoh-1: WBPaper00046916
- apa-2: WBPaper00042149
- asp-1: WBPaper00004299 | enriched, WBPaper00065841
- cat-4: WBPaper00046585
- catp-5 (Cation-transporting ATPase;Cation-transporting ATPase catp-5): WBPaper00053837
- ccm-3: WBPaper00046519
- cdr-1: WBPaper00005560
- ced-1 (Cell death abnormality protein 1): WBPaper00004503
- ced-10: WBPaper00041307
- ced-12: WBPaper00041307
- ced-5: WBPaper00055790
- chhy-1: WBPaper00036418
- cisd-1: WBPaper00054223
- clp-2 (Calpain catalytic domain-containing protein): WBPaper00056905
- cpr-1 (Gut-specific cysteine proteinase): WBPaper00003671 | enriched, WBPaper00065841
- crb-1: WBPaper00004510
- crb-3 (Syndecan): WBPaper00046449
- crn-6 (Cell death-related nuclease 6): WBPaper00035271
- crt-1: WBPaper00004858
- cup-5: WBPaper00036378
- cwn-1: WBPaper00043969
- cyc-2.1: WBPaper00042543
- cyp-37A1: WBPaper00052843 | enriched, WBPaper00065841
- cyp-37B1: WBPaper00040808
- daao-1: WBPaper00040844
- dach-1: WBPaper00060921
- daf-19: WBPaper00003977; WBPaper00042139
- ddo-1: WBPaper00040844
- ddo-2: WBPaper00040844
- del-5: WBPaper00064140
- dhs-3: WBPaper00047132
- drp-1: WBPaper00003790
- dyb-1: WBPaper00004614
- dyc-1 (Dystrophin-like protein 1): WBPaper00004383
- eat-3: WBPaper00031851
- edc-3: WBPaper00055343
- efn-4: WBPaper00049404
- egl-13: WBPaper00003386
- egl-2: WBPaper00003771
- egl-27: WBPaper00046304
- elt-4: WBPaper00041419
- endu-2: WBPaper00061106
- erm-1: WBPaper00024233
- exp-2: WBPaper00003840
- fat-7: WBPaper00038218
- fdgt-1: WBPaper00042558
- fkh-9: WBPaper00055424
- frm-2: WBPaper00056081
- fust-1: WBPaper00062110
- fut-2: WBPaper00005523
- fzr-1: WBPaper00046296
- gcn-1: WBPaper00045601
- gei-8: WBPaper00042128
- gex-3: WBPaper00042149
- gop-1: WBPaper00051130
- ham-1: WBPaper00041419
- hlh-11: WBPaper00060501; WBPaper00060683
- hlh-25: WBPaper00048624
- hmit-1.1 (Proton myo-inositol cotransporter hmit-1.1): WBPaper00038529 | enriched, WBPaper00065841
- hmp-1: WBPaper00003046
- hmt-1: WBPaper00055029
- hrg-3: WBPaper00038456
- hrpk-1: WBPaper00058673
- hrpu-2: WBPaper00053447
- hsf-1: WBPaper00060830
- hsp-16.20 (SHSP domain-containing protein): WBPaper00060685
- hsp-90: WBPaper00040286
- icd-1: WBPaper00045675
- icd-2: WBPaper00045675
- ifa-4 (Intermediate filament protein ifa-4): WBPaper00054672 | enriched, WBPaper00065841
- ifc-2: WBPaper00005492 | enriched, WBPaper00065841
- ilys-3: WBPaper00040808
- K08C7.4: WBPaper00061405
- kat-1: WBPaper00003657
- kqt-2 (Ion transport domain-containing protein): WBPaper00056217
- let-60: WBPaper00065908 | partial, WBPaper00003049
- let-7: WBPaper00005971
- lev-11 (Levamisole resistant protein 11;Tropomyosin;Tropomyosin isoforms a/b/d/f;Tropomyosin isoforms c/e): WBPaper00004944
- lid-1: WBPaper00045710
- lin-12: WBPaper00004315
- lin-3: WBPaper00038525
- lin-7: WBPaper00002436
- lir-1: WBPaper00003532
- lmp-1: WBPaper00004254
- lon-1 (Protein lon-1;SCP domain-containing protein): WBPaper00005152
- lys-1: WBPaper00005382 | enriched, WBPaper00065841
- madd-2: WBPaper00049404
- maph-1.1: WBPaper00049959
- mes-6: WBPaper00003145
- mml-1: WBPaper00049450
- mob-4: WBPaper00061830
- mom-2: WBPaper00043969
- mrp-1: WBPaper00064023
- mtl-2: WBPaper00004255 | enriched, WBPaper00065841
- mtm-6: WBPaper00006051
- mul-1: WBPaper00059433
- nac-2: WBPaper00006504
- nfm-1: partial, WBPaper00050480
- ngat-1: WBPaper00052947
- nhr-14: WBPaper00057347
- nhr-49 (NR LBD domain-containing protein;Nuclear hormone receptor family member nhr-49): WBPaper00046079
- nhr-57: WBPaper00056812
- nhr-69: WBPaper00040812
- nhr-8: WBPaper00004723 | enriched, WBPaper00065841
- nlp-40: WBPaper00042242
- noca-1: WBPaper00055012
- nog-1: WBPaper00044873
- nuc-1 (Deoxyribonuclease-2): enriched, WBPaper00065841 | partial, WBPaper00035271
- nucb-1: WBPaper00006194
- pals-17: WBPaper00065984
- pals-20: WBPaper00065984
- pan-1 (P-granule-associated novel protein 1): WBPaper00040830
- pef-1: WBPaper00004766
- pfas-1: WBPaper00005281 | enriched, WBPaper00065841
- pfd-6: WBPaper00055827
- pges-2: WBPaper00035442
- pgp-1: WBPaper00002180; WBPaper00046906
- pgp-3 (Multidrug resistance protein pgp-3): WBPaper00002180
- pha-4 (Defective pharyngeal development protein 4): WBPaper00053873; WBPaper00057339
- pinn-4: WBPaper00038444
- pkc-2: WBPaper00002733
- pkc-3: WBPaper00002989; WBPaper00059266
- plin-1: WBPaper00048536
- pnc-1: WBPaper00045161
- pqm-1: WBPaper00057347 | enriched, WBPaper00065841
- prmt-1: WBPaper00044350
- pry-1: WBPaper00060779
- ptrn-1: WBPaper00055012
- rbm-5 (RNA-binding protein 5): partial, WBPaper00055364
- rcq-5: WBPaper00006268
- rfp-1: WBPaper00006398
- sas-4: WBPaper00045959
- scl-2: WBPaper00040808 | enriched, WBPaper00065841
- scyl-1: WBPaper00059585
- sea-2: WBPaper00038300
- sem-2: WBPaper00038130
- semo-1: uncertain, WBPaper00058648
- sid-3 (Tyrosine-protein kinase sid-3): WBPaper00053019
- sir-2.1: WBPaper00035442
- skr-5 (Skp1-related protein): WBPaper00046127
- sma-6: WBPaper00003400
- smf-1: WBPaper00035236
- smf-3: WBPaper00035236
- smg-2: WBPaper00050891
- smp-2: WBPaper00005258
- snf-5 (Sodium-dependent transporter snf-5): WBPaper00042235
- sod-1: WBPaper00050982
- spd-2: WBPaper00045959
- sptf-1: WBPaper00046530
- sup-17: WBPaper00050625
- tbx-9: WBPaper00006477
- tcer-1: WBPaper00035189
- tra-1: WBPaper00024274
- ttc-1: WBPaper00042465
- ubc-13: WBPaper00056674
- ubh-1: WBPaper00060977
- ubh-2: WBPaper00060977
- ubh-3: WBPaper00060977
- unc-44 (AO66 ankyrin;Ankyrin-2;Trans-sialidase;UNC-44;ZU5 domain-containing protein): WBPaper00050654
- unc-64: WBPaper00003101; WBPaper00048469
- vha-11: WBPaper00004341; WBPaper00003195
- vha-3: WBPaper00003195
- viro-2: WBPaper00053019
- vps-51: WBPaper00038455
- vrp-1: WBPaper00048783 | enriched, WBPaper00065841
- vwa-8 (ATPase dynein-related AAA domain-containing protein;VWFA domain-containing protein): WBPaper00059750
- wht-2: WBPaper00058992
- wrn-1: WBPaper00024206
- wts-1: WBPaper00035180
- zipt-2.3: WBPaper00053158
- ztf-7: WBPaper00041419

Genes expressed here: WBPaper00005281 (9):
ran-2, unc-54, F54C9.7, F47B8.3, gld-2, ubc-23, smg-4, F38B6.4, pycr-4

Genes expressed here: WBPaper00036231 (9):
C38D9.2 clec-266 fmo-2 T15B7.15 W06A11.4 W09B7.1 W09B7.2 Y43F4A.3 zip-8

Genes expressed here: WBPaper00048469 (6):
nsf-1, ric-4, snb-1, syd-2, tbb-1, unc-108

Genes expressed here: enriched, WBPaper00065841 (381):
aagr-1, aagr-2, abt-4, acl-7, acox-1.4, act-5, aex-4, aqp-1, asah-1, asp-13, asp-14, asp-2, asp-3, asp-5, asp-6, asp-8, B0024.4, B0035.13, bcf-1, btb-16, C05C12.4, C05D2.8, C07E3.3, C08E3.13, C08E8.4,
C08F11.13, C12D12.1, C14C6.5, C15H9.11, C16B8.3, C17F4.7, C17H12.8, C18A11.3, C18B2.5, C18D4.12, C18E9.5, C18E9.9, C18H7.11, C18H9.6, C23H5.8, C24B9.3, C25F9.10, C25F9.11, C25F9.14, C26B9.5, C26C6.9, C30G12.2, C32F10.4, C32H11.4, C33H5.13,
C34B7.1, C34E11.4, C34H4.1, C34H4.2, C39H7.4, C46G7.1, C49A9.5, C49A9.6, C49A9.9, C49C3.9, C50B8.6, C50F4.1, C51E3.10, C52B11.5, C54D10.13, cbl-1, cbp-3, ceh-60, clc-1, clc-14, clc-19, clc-20, clc-23, clc-24, cld-9,
clec-150, clec-186, clec-187, clec-210, clec-41, clec-47, clec-48, clec-49, clec-50, clec-51, clec-52, clec-62, clec-63, clec-65, clec-74, clec-82, clec-83, clec-85, col-76, comt-4, cpr-3, cpr-4, cpr-5, cpr-6, cpr-9,
cpz-1, cpz-2, ctsa-1.2, ctsa-2, cyp-25A1, cyp-25A2, cyp-35A2, cyp-35B1, dct-11, dct-16, dct-18, dgat-2, dhs-14, dhs-18, dod-19, dod-23, dod-24, dod-3, drd-5, dsc-4, ech-7, elo-5, elo-6, eps-8, exc-14,
F08A7.1, F08G2.5, F09B12.3, F09C8.1, F13B6.2, F14B8.5, F14B8.6, F14D2.19, F14F3.5, F19B2.5, F21C10.11, F21G4.1, F22H10.2, F22H10.3, F28H7.3, F31F7.1, F33H12.7, F35E12.6, F35E12.9, F37C12.10, F39E9.1, F39G3.5, F41G3.18, F42A10.6, F43C11.7,
F46G10.1, F47B8.4, F49E2.2, F52E1.14, F53A9.1, F53A9.6, F53A9.7, F53A9.8, F53B2.8, F53C11.1, F54C9.3, F54D1.6, F54D5.3, F54D5.4, F54E2.1, F55B11.4, F55C12.19, F56D5.6, F56F10.1, F58B4.5, F59B1.2, fard-1, fbxa-14, fbxa-156, fbxa-59,
fbxa-60, fbxa-80, fbxa-91, fdr-1, ftn-1, ftn-2, gpa-17, gst-22, gstk-1, H20E11.1, H34I24.2, hacd-1, hic-1, hpo-34, hpo-6, hrg-11.2, hrg-11.3, hsp-17, ifb-2, ifd-2, ifo-1, ilys-5, inx-15, irg-3, irg-4,
irg-5, irg-7, irg-8, itx-1, K08D8.12, K08D8.4, K08D8.5, K08D8.6, K08D8.7, K08F9.3, K09C8.7, K10G4.3, K11H12.4, K12C11.3, K12H4.7, kola-1, kola-2, kola-3, kola-4, kola-5, kreg-1, lec-10, lec-11, lec-6, lec-8,
lec-9, let-522, lgmn-1, lim-8, linc-40, linc-61, linc-64, lipl-2, lipl-5, lmp-2, lro-1, lys-2, lys-3, lys-4, lys-7, lys-8, M01A8.1, M01G12.9, M02H5.8, M04C3.1, mtl-1, nep-17, nhr-170, nlp-36, npa-1,
nspg-10, nspg-13, nspg-14, nspg-6, nspg-7.1, nspg-9, oac-14, oac-31, odd-2, paic-1, pcp-1, pgrn-1, pho-1, pho-11, pho-9, plc-2, ppat-1, pqn-89, pud-3, pud-4, R01B10.3, R02D5.3, R07E3.1, R09A1.3, R09F10.1,
R09H10.3, R09H10.5, R10H10.3, rcs-1, rotr-1, sdz-24, sgk-1, skr-4, sma-1, snb-2, spp-1, spp-14, spp-16, spp-17, spp-18, spp-2, spp-23, spp-3, spp-4, spp-5, spp-8, sqst-2, srg-31, sysm-1, T01D3.6,
T02B11.8, T02C5.1, T04F3.4, T05E12.6, T07D3.4, T08B1.1, T10B5.7, T10C6.15, T15B7.1, T19D12.4, T21H3.1, T25D10.1, T26H5.14, T26H5.9, T28F3.8, tag-120, tag-234, tag-343, tba-7, thn-2, try-9, tsp-1, tsp-2, ttr-46, ttr-49,
txt-4, txt-9, ugt-22, ugt-44, ugt-62, valv-1, vha-6, vit-1, vit-2, vit-3, vit-4, vit-5, vit-6, W02A2.9, W02D7.4, W04B5.3, W07G1.25, Y102A11A.3, Y105C5B.15, Y110A7A.21, Y113G7B.14, Y119D3B.21, Y22D7AL.15, Y37H2A.14, Y37H2C.1,
Y39B6A.1, Y40H7A.10, Y43C5A.2, Y43F8C.13, Y46G5A.20, Y47G6A.5, Y51A2D.13, Y51F10.7, Y51H4A.24, Y51H4A.25, Y54F10AM.8, Y54G2A.45, Y54G2A.52, Y54G2A.7, Y65B4BR.1, Y66H1A.5, Y68A4A.13, Y69A2AL.2, Y69H2.9, Y71G12B.2, Y75B8A.28, Y7A5A.1, ZC204.12, ZC395.5, zip-10,
zip-12, ZK1320.2, ZK1320.3, ZK384.7, ZK550.6, ZK899.2

Further genes annotated to more specific terms (26):
- vav-1 (Protein vav;Protein vav-1)
- mir-786 (ncRNA)
- srh-2 (G protein-coupled receptor;Serpentine Receptor, class H)
- sup-37 (C2H2-type domain-containing protein)
- hcp-3 (Histone H3-like centromeric protein hcp-3)
- clec-42 (Deleted in malignant brain tumors 1 protein-like)
- clec-4 (C-type LECtin)
- ges-1 (Gut esterase 1)
- nhr-79 (Nuclear hormone receptor family member nhr-79;Nuclear receptor domain-containing protein)
- K04F10.2 (Protein KATNIP homolog)
- rpl-5 (Large ribosomal subunit protein uL18)
- clec-43 (CUB domain-containing protein)
- mir-240 (ncRNA)
- R144.3 (C2H2-type domain-containing protein)
- myrf-2 (Myelin regulatory factor homolog 2, N-terminal)
- elt-2 (Transcription factor elt-2)
- nhr-178 (Nuclear Hormone Receptor family)
- swsn-7 (ARID domain-containing protein;SWI/SNF chromatin remodeling complex subunit swsn-7)
- ceh-21 (Homeobox protein ceh-21)
- aqp-8 (Aquaporin-9)
- gly-14 (Alpha-1,3-mannosyl-glycoprotein 2-beta-N-acetylglucosaminyltransferase)
- odd-1 (Protein odd-skipped-related 1)
- pal-1 (Homeobox protein pal-1)
- cln-3.1 (Battenin)
- lin-26 (Transcription factor lin-26)
- F53H8.3 (Major facilitator superfamily (MFS) profile domain-containing protein)

Identifier: WBbt:0005792
Parent terms: is a Cell; part of intestine
Child terms with annotated genes: int9R (10); int8R (9); int7R (9); int6R (12); int4D (13); int9L (10); int8L (9); int7L (11); int6L (12); int4V (12); int5R (12); int2D (13); int3D (11); int1VR (15); int1DR (15); int5L (12); int2V (12); int3V (15); int1VL (15); int1DL (15); int8L (1); int8R (1); int9L (2); int9R (2)
